# parkinsons disease

Organism: Homo sapiens
Source: Harmonizome dataset KEGG Pathways
Set type: pathway
Association: protein-pathway associations from curated pathways
Measurement: association by literature curation

A progressive, degenerative neurologic disease characterized by a TREMOR that is maximal at rest, retropulsion (i.e. a tendency to fall backwards), rigidity, stooped posture, slowness of voluntary movements, and a masklike facial expression. Pathologic features include loss of melanin containing neurons in the substantia nigra and other pigmented nuclei of the brainstem. LEWY BODIES are present in the substantia nigra and locus coeruleus but may also be found in a related condition (LEWY BODY DISEASE, DIFFUSE) characterized by dementia in combination with varying degrees of parkinsonism. (Adams et al., Principles of Neurology, 6th ed, p1059, pp1067-75). A neurodegenerative disease that results_from degeneration of the central nervous system that often impairs the sufferer's motor skills, speech, and other functions. (Experimental Factor Ontology, EFO_0002508)

Genes (17):
- CYP2D6 (cytochrome P450 family 2 subfamily D member 6 (gene/pseudogene))
- SEPTIN5 (septin 5)
- GPR37 (G protein-coupled receptor 37)
- STX1A (syntaxin 1A)
- SNCA (synuclein alpha)
- UCHL1 (ubiquitin C-terminal hydrolase L1)
- UBE2J2 (ubiquitin conjugating enzyme E2 J2)
- SNCAIP (synuclein alpha interacting protein)
- UBE2L6 (ubiquitin conjugating enzyme E2 L6)
- UBE2L3 (ubiquitin conjugating enzyme E2 L3)
- PARK7 (Parkinsonism associated deglycase)
- TH (tyrosine hydroxylase)
- UBB (ubiquitin B)
- PINK1 (PTEN induced kinase 1)
- PRKN (parkin RBR E3 ubiquitin protein ligase)
- UBA1 (ubiquitin like modifier activating enzyme 1)
- UBE2G2 (ubiquitin conjugating enzyme E2 G2)
